# Sagittal Craniosynostosis

Organism: Homo sapiens
Source: Enrichr library GeDiPNet 2023
Set type: genes associated with a disease
Resource: http://gedipnet.bicnirrh.res.in/

Genes (18):
- IFT122 (intraflagellar transport 122)
- BBS9 (Bardet-Biedl syndrome 9)
- IL11RA (interleukin 11 receptor subunit alpha)
- SON (SON DNA and RNA binding protein)
- RAB23 (RAB23, member RAS oncogene family)
- FGFR2 (fibroblast growth factor receptor 2)
- H3-3A (H3.3 histone A)
- CDC45 (cell division cycle 45)
- ATP1A3 (ATPase Na+/K+ transporting subunit alpha 3)
- TBC1D24 (TBC1 domain family member 24)
- DPF2 (double PHD fingers 2)
- KRAS (KRas proto-oncogene, GTPase)
- HNRNPK (heterogeneous nuclear ribonucleoprotein K)
- TSPEAR-AS1 (TSPEAR antisense RNA 1)
- ZIC1 (Zic family zinc finger 1)
- TSPEAR (thrombospondin type laminin G domain and EAR repeats)
- GNAS (GNAS complex locus)
- RECQL4 (RecQ like helicase 4)
